spo
Drosophila melanogaster, FlyEnrichr library GO Biological Process 2018

Set type: genes annotated to a Gene Ontology biological process

Genes (24):
barr, Cka, crb, Dronc, dsh, emc, ems, ena, Hmgs, Inx3, mmy, oc, pcm, PDZ-GEF, Pkn, Rac1, Rac2, Ras85D, sad, shn, step, tkv, tsh, wg
